Gene set: Actin, conserved site
Species: Homo sapiens
Database: Harmonizome dataset InterPro Predicted Protein Domain Annotations
Link: https://www.ebi.ac.uk/interpro/entry/IPR004001
Set type: protein domain
Association: protein-protein domain associations by sequence similarity to domain signatures
Measurement: association by computational motif search

Genes (16):
- ACTA1 (actin alpha 1, skeletal muscle)
- ACTA2 (actin alpha 2, smooth muscle)
- ACTB (actin beta)
- ACTBL2 (actin beta like 2)
- ACTC1 (actin alpha cardiac muscle 1)
- ACTG1 (actin gamma 1)
- ACTG2 (actin gamma 2, smooth muscle)
- ACTL6A (actin like 6A)
- ACTL6B (actin like 6B)
- ACTR1A (actin related protein 1A)
- ACTR1B (actin related protein 1B)
- ACTR5 (actin related protein 5)
- POTEE (POTE ankyrin domain family member E)
- POTEF (POTE ankyrin domain family member F)
- POTEI (POTE ankyrin domain family member I)
- POTEJ (POTE ankyrin domain family member J)
